# Mesenchymal stem cell, Skeletal muscle

Organism: Homo sapiens
Source: CellMarker 2.0
Tissue: Skeletal muscle
Condition: normal

Marker genes (11):
- ITGB1 (integrin subunit beta 1): reported as CD29; experiment (PMID 25177794)
- CD34 (CD34 molecule): review (PMID 28040084)
- CD44 (CD44 molecule (IN blood group)): experiment (PMID 25177794)
- PDGFR-alpha: review (PMID 28040084)
- ENG (endoglin): experiment (PMID 25177794); review (PMID 28040084)
- MCAM (melanoma cell adhesion molecule): reported as CD146; review (PMID 28040084)
- THY1 (Thy-1 cell surface antigen): reported as CD90; experiment (PMID 25177794); review (PMID 28040084)
- CD14 (CD14 molecule): review (PMID 28040084)
- NCAM1 (neural cell adhesion molecule 1): reported as CD56; review (PMID 28040084)
- NT5E (5'-nucleotidase ecto): reported as CD73; experiment (PMID 25177794); review (PMID 28040084)
- PTPRC (protein tyrosine phosphatase receptor type C): reported as CD45; review (PMID 28040084)

Cell Ontology: CL:0000134
Papers: Isolation of blood-vessel-derived multipotent precursors from human skeletal muscle. Journal of visualized experiments : JoVE 2014 (PMID 25177794) | Do skeletal muscle MSCs in humans contribute to bone repair? A systematic review. Injury 2017 (PMID 28040084)
